Organism: Rattus norvegicus
Source: miEAA, miRTarBase mature

microRNAs (4):
rno-miR-203a-3p rno-miR-150-5p rno-miR-29b-3p rno-miR-29a-3p

microRNA set: Vegfa
